# Imm, Skin

Organism: Mus musculus
Source: singleCellBase
Tissue: Skin

Markers, PMID 32109378 (4):
- Tyrobp (TYRO protein tyrosine kinase binding protein)
- Cd3e (CD3 antigen, epsilon polypeptide)
- Thy1 (thymus cell antigen 1, theta)
- Cd74 (CD74 antigen (invariant polypeptide of major histocompatibility complex, class II antigen-associated))

Markers, PMID 32109378 (5):
- C1qa (complement component 1, q subcomponent, alpha polypeptide)
- Ccl6 (C-C motif chemokine ligand 6)
- Cd209f (CD209f antigen)
- Cd74 (CD74 antigen (invariant polypeptide of major histocompatibility complex, class II antigen-associated))
- Tyrobp (TYRO protein tyrosine kinase binding protein)

Markers, PMID 32109378 (4):
- Ccl6 (C-C motif chemokine ligand 6)
- Cd74 (CD74 antigen (invariant polypeptide of major histocompatibility complex, class II antigen-associated))
- Lyz1 (lysozyme 1)
- Tyrobp (TYRO protein tyrosine kinase binding protein)

Markers, PMID 32109378 (4):
Ly6c2, Tyrobp, Emilin2, Cd74

Markers, PMID 32109378 (3):
Tyrobp, Cd74, Cd209a

Markers, PMID 32109378 (4):
- Cd74 (CD74 antigen (invariant polypeptide of major histocompatibility complex, class II antigen-associated))
- Tyrobp (TYRO protein tyrosine kinase binding protein)
- Mfge8 (milk fat globule EGF and factor V/VIII domain containing)
- Cd207 (CD207 antigen)

Subtypes: TC; MC1; MC2; MC3; DC; LC
Papers: The Molecular Anatomy of Mouse Skin during Hair Growth and Rest
